# cell-matrix adhesion (GO:0007160)

Organism: Gallus gallus
Source: miEAA, GO Annotations indirect mature

microRNAs (2):
- gga-miR-124a-3p
- gga-miR-221-3p
